Relations of Homo sapiens ZNF292 in curated interaction databases, through Pathway Commons

ZNF292 interacts with ADGRG2 (HPRD) [PMID 15174051]; ADNP (BioGRID) [PMID 24981860]; ADNP2 (BioGRID) [PMID 24981860]; ADRA1B (HPRD) [PMID 15174051]; AGA (HPRD) [PMID 15174051]; AHSG (HPRD) [PMID 15174051]; ALB (IntAct/BioGRID/HPRD) [PMID 15174051]; AMPD3 (HPRD) [PMID 15174051]; AP1M1 (HPRD) [PMID 15174051]; AP4E1 (HPRD) [PMID 15174051]; APBB1 (IntAct) [PMID 24284412]; APEX1 (BioGRID) [PMID 34079125]; APOA1 (HPRD) [PMID 15174051]; APOA2 (HPRD) [PMID 15174051]; APOA4 (HPRD) [PMID 15174051]; APOC1 (HPRD) [PMID 15174051]; APOC2 (HPRD) [PMID 15174051]; APOC3 (HPRD) [PMID 15174051]; APOE (HPRD) [PMID 15174051]; ASH2L (BioGRID) [PMID 34079125]; ATM (HPRD) [PMID 15174051]; BBC3 (HPRD) [PMID 15174051]; CABLES1 (HPRD) [PMID 15174051]; CAMTA1 (HPRD) [PMID 15174051]; CBX1 (IntAct/BioGRID) [PMID 24981860, 27705803].
ZNF292 interacts with CBX3 (IntAct/BioGRID) [PMID 27705803, 34079125]; CBX5 (IntAct/BioGRID) [PMID 27705803]; CDC45 (HPRD) [PMID 15174051]; CDCP1 (HPRD) [PMID 15174051]; CENPA (BioGRID) [PMID 34079125]; CEP44 (HPRD) [PMID 15174051]; CFB (HPRD) [PMID 15174051]; CFD (HPRD) [PMID 15174051]; CFH (HPRD) [PMID 15174051]; CHKB (HPRD) [PMID 15174051]; CLCA2 (HPRD) [PMID 15174051]; CNOT1 (HPRD) [PMID 15174051]; COIL (BioGRID) [PMID 34079125]; CRB1 (HPRD) [PMID 15174051]; CROT (HPRD) [PMID 15174051]; CST3 (HPRD) [PMID 15174051]; CTSL (HPRD) [PMID 15174051]; DCD (HPRD) [PMID 15174051]; DCLK3 (IntAct) [PMID 29534157]; DERL1 (HPRD) [PMID 15174051]; DGKG (HPRD) [PMID 15174051]; DICER1 (HPRD) [PMID 15174051]; DMD (HPRD) [PMID 15174051]; DNAJC9 (BioGRID) [PMID 24981860]; ESR2 (BioGRID) [PMID 29509190].
ZNF292 interacts with F2 (HPRD) [PMID 15174051]; F7 (HPRD) [PMID 15174051]; FGA (HPRD) [PMID 15174051]; FN1 (HPRD) [PMID 15174051]; GABBR1 (HPRD) [PMID 15174051]; GARIN5B (HPRD) [PMID 15174051]; GCN1 (HPRD) [PMID 15174051]; GFAP (HPRD) [PMID 15174051]; GJC2 (HPRD) [PMID 15174051]; GRAP2 (HPRD) [PMID 15174051]; GSN (HPRD) [PMID 15174051]; GYPA (BioGRID) [PMID 33961781]; H2BC10 (BioGRID) [PMID 34079125]; H2BC21 (BioGRID) [PMID 35271311]; H2BC4 (BioGRID) [PMID 34079125]; H2BC6 (BioGRID) [PMID 34079125]; H2BC7 (BioGRID) [PMID 34079125]; H2BC8 (BioGRID) [PMID 34079125]; H3-3A (BioGRID) [PMID 36089195]; H3-3B (BioGRID) [PMID 36089195]; H3C1 (IntAct/BioGRID) [PMID 29568061, 36089195]; H3C10 (IntAct/BioGRID) [PMID 29568061, 36089195]; H3C11 (IntAct/BioGRID) [PMID 29568061, 36089195]; H3C12 (IntAct/BioGRID) [PMID 29568061, 36089195]; H3C2 (IntAct/BioGRID) [PMID 29568061, 36089195].
ZNF292 interacts with H3C3 (IntAct/BioGRID) [PMID 29568061, 36089195]; H3C4 (IntAct/BioGRID) [PMID 29568061, 36089195]; H3C6 (IntAct/BioGRID) [PMID 29568061, 36089195]; H3C7 (IntAct/BioGRID) [PMID 29568061, 36089195]; H3C8 (IntAct/BioGRID) [PMID 29568061, 36089195]; HP (HPRD) [PMID 15174051]; HPX (HPRD) [PMID 15174051]; HUNK (IntAct) [PMID 35914814]; IGDCC4 (HPRD) [PMID 15174051]; IGHG1 (HPRD) [PMID 15174051]; IGKC (HPRD) [PMID 15174051]; ITGA2 (HPRD) [PMID 15174051]; ITGB5 (HPRD) [PMID 15174051]; ITIH1 (HPRD) [PMID 15174051]; JARID2 (HPRD) [PMID 15174051]; KCNMA1 (HPRD) [PMID 15174051]; KIF14 (BioGRID) [PMID 31586073]; KLF15 (IntAct) [PMID 35016035]; KLK3 (HPRD) [PMID 15174051]; KRT1 (HPRD) [PMID 15174051]; KRT10 (HPRD) [PMID 15174051]; KRT13 (HPRD) [PMID 15174051]; KRT14 (HPRD) [PMID 15174051]; KRT16 (HPRD) [PMID 15174051]; KRT5 (HPRD) [PMID 15174051].
ZNF292 interacts with KRT6A (HPRD) [PMID 15174051]; KRT6B (HPRD) [PMID 15174051]; KRT9 (HPRD) [PMID 15174051]; LAT (HPRD) [PMID 15174051]; LDB3 (HPRD) [PMID 15174051]; LRIF1 (BioGRID) [PMID 24981860]; MIA2 (HPRD) [PMID 15174051]; MYL4 (HPRD) [PMID 15174051]; NCOA3 (HPRD) [PMID 15174051]; NEDD1 (IntAct/BioGRID) [PMID 26496610]; NLRC4 (HPRD) [PMID 15174051]; NPHS1 (HPRD) [PMID 15174051]; NUP43 (BioGRID) [PMID 26912792, 37689310]; NUP50 (BioGRID) [PMID 34079125]; OBSL1 (HPRD) [PMID 15174051]; OR2T6 (HPRD) [PMID 15174051]; OR3A2 (HPRD) [PMID 15174051]; OR8D2 (HPRD) [PMID 15174051]; P4HB (BioGRID) [PMID 26186194, 33961781]; PALB2 (HPRD) [PMID 15174051]; PARP1 (BioGRID) [PMID 34079125]; PCDH1 (HPRD) [PMID 15174051]; PCED1B (HPRD) [PMID 15174051]; PDE4B (HPRD) [PMID 15174051]; PDZRN4 (HPRD) [PMID 15174051].
ZNF292 interacts with PEG3 (HPRD) [PMID 15174051]; PF4V1 (HPRD) [PMID 15174051]; PLA2G4F (HPRD) [PMID 15174051]; PLAG1 (HPRD) [PMID 15174051]; POLR1E (BioGRID) [PMID 34079125]; POLR1G (BioGRID) [PMID 34079125]; POU6F2 (HPRD) [PMID 15174051]; PPBP (HPRD) [PMID 15174051]; PRG4 (HPRD) [PMID 15174051]; PRSS3 (HPRD) [PMID 15174051]; QTRT2 (HPRD) [PMID 15174051]; RANBP2 (HPRD) [PMID 15174051]; RANBP3 (HPRD) [PMID 15174051]; RCAN1 (IntAct) [PMID 35914814]; RESF1 (HPRD) [PMID 15174051]; RLF (HPRD) [PMID 15174051]; RYR2 (HPRD) [PMID 15174051]; SACS (HPRD) [PMID 15174051]; SCAF1 (HPRD) [PMID 15174051]; SCAI (BioGRID) [PMID 24981860]; SCN5A (HPRD) [PMID 15174051]; SEC61B (HPRD) [PMID 15174051]; SEMA6C (HPRD) [PMID 15174051]; SERPING1 (HPRD) [PMID 15174051]; SETX (HPRD) [PMID 15174051].
ZNF292 interacts with SGO2 (HPRD) [PMID 15174051]; SH3BP5 (HPRD) [PMID 15174051]; SLA2 (HPRD) [PMID 15174051]; SLAMF1 (BioGRID) [PMID 26186194, 33961781]; SLC1A5 (HPRD) [PMID 15174051]; SLC25A13 (HPRD) [PMID 15174051]; SLC9A8 (HPRD) [PMID 15174051]; SORBS3 (HPRD) [PMID 15174051]; SOX2 (BioGRID) [PMID 28794006]; SOX7 (IntAct) [PMID 35016035]; SPAST (HPRD) [PMID 15174051]; SPATA31A7 (HPRD) [PMID 15174051]; SRF (IntAct) [PMID 35016035]; ST13 (HPRD) [PMID 15174051]; STAU1 (BioGRID) [PMID 36232890]; SUV39H1 (IntAct/BioGRID) [PMID 27705803]; TERF2IP (BioGRID) [PMID 34079125]; THRAP3 (HPRD) [PMID 15174051]; TIAM1 (IntAct/HPRD) [PMID 15174051, 35914814]; TIPARP (BioGRID) [PMID 35439318]; TLN2 (HPRD) [PMID 15174051]; TMEM115 (HPRD) [PMID 15174051]; TRAPPC11 (HPRD) [PMID 15174051]; TSC22D1 (HPRD) [PMID 15174051]; TTN (HPRD) [PMID 15174051].
ZNF292 interacts with TTPAL (HPRD) [PMID 15174051]; TTR (HPRD) [PMID 15174051]; TULP3 (BioGRID) [PMID 33187986]; VIRMA (BioGRID) [PMID 29507755]; YEATS4 (IntAct/BioGRID) [PMID 26496610]; YTHDC1 (BioGRID) [PMID 34048709]; ZNF232 (HPRD) [PMID 15174051]; ZNF280D (BioGRID) [PMID 24981860]; ZNF330 (BioGRID) [PMID 34079125]; ZNF644 (BioGRID) [PMID 24981860]; ZSWIM9 (BioGRID) [PMID 24981860].